GO term: SUMO transferase activity
Species: Homo sapiens
Database: Gene Ontology annotations
Description: Catalysis of the transfer of SUMO from one protein to another via the reaction X-SUMO + Y = Y-SUMO + X, where both X-SUMO and Y-SUMO are covalent linkages.
Identifier: GO:0019789
Parent terms: is a ubiquitin-like protein transferase activity
Child terms with annotated genes: SUMO conjugating enzyme activity (1); SUMO ligase activity (16)
Aspect: molecular function
Evidence codes: EXP inferred from experiment; IBA biological aspect of ancestor; IDA direct assay; IEA electronic annotation; IMP mutant phenotype; NAS non-traceable author statement; TAS traceable author statement

Genes annotated directly (22):
- PIAS4 (protein inhibitor of activated STAT 4): enables, EXP PMID:11731474; EXP PMID:19041634; EXP PMID:21965678; IMP PMID:22508508; 2 more
- RNF212B (ring finger protein 212B): enables, IEA; IBA
- TRIM27 (tripartite motif containing 27): enables, EXP PMID:12393906; EXP PMID:20972456
- TRIM28 (tripartite motif containing 28): enables, EXP PMID:17298944
- UHRF2 (ubiquitin like with PHD and ring finger domains 2): enables, EXP PMID:22467880; EXP PMID:23404503
- PIAS2 (protein inhibitor of activated STAT 2): enables, EXP PMID:12393906; EXP PMID:17283066; EXP PMID:18628979; EXP PMID:19041634; 3 more
- HDAC7 (histone deacetylase 7): enables, TAS
- TOPORS (TOP1 binding arginine/serine rich protein, E3 ubiquitin ligase): enables, EXP PMID:17803295; IDA PMID:17803295; IMP PMID:19473992
- HDAC4 (histone deacetylase 4): enables, EXP PMID:17218271
- ZBED1 (zinc finger BED-type containing 1): enables, EXP PMID:27068747
- RNF212 (ring finger protein 212): enables, IEA; IBA
- PIAS1 (protein inhibitor of activated STAT 1): enables, EXP PMID:12356736; EXP PMID:12393906; EXP PMID:17283066; EXP PMID:20972456; 3 more
- NSMCE2 (NSE2 SUMO ligase component of SMC5/6 complex): enables, EXP PMID:16055714; IDA PMID:17589526; IEA
- PIAS3 (protein inhibitor of activated STAT 3): enables, EXP PMID:15507434; EXP PMID:19041634; EXP PMID:21965678; TAS; 1 more
- MDM2 (MDM2 proto-oncogene): enables, EXP PMID:21900752
- RANBP2 (RAN binding protein 2): enables, EXP PMID:11792325; EXP PMID:15378033; EXP PMID:15608651; EXP PMID:22464730; 1 more
- CBX4 (chromobox 4): enables, EXP PMID:12679040; EXP PMID:20098713; EXP PMID:20176810; EXP PMID:22467880; 1 more
- MUL1 (mitochondrial E3 ubiquitin protein ligase 1): enables, IDA PMID:19407830
- SUMO3 (small ubiquitin like modifier 3): enables, IEA
- PML (PML nuclear body scaffold): enables, EXP PMID:12393906; EXP PMID:20972456; IBA
- CDKN2A (cyclin dependent kinase inhibitor 2A): enables, EXP PMID:15355988
- UBE2I (ubiquitin conjugating enzyme E2 I): enables, EXP PMID:11877416; EXP PMID:12641448; EXP PMID:16029420; TAS; 1 more

Genes annotated directly: enables, IBA (6):
RGPD3, RGPD2, RGPD1, RGPD4, RGPD8, RGPD5

Complexes and other annotated entities (2):
- SMC5-SMC6 SUMO ligase complex, EID3 variant: enables, NAS PMID:32389690
- SMC5-SMC6 SUMO ligase complex, NSE4EA variant: enables, NAS PMID:32389690

Further genes annotated to more specific terms (6):
EGR2, KIAA1586, TRIM60, ZMIZ1, ZMIZ2, ZNF451
